# Fc receptor complex

Organism: Homo sapiens
Source: Enrichr library Jensen COMPARTMENTS
Set type: proteins located in a subcellular compartment
Resource: http://compartments.jensenlab.org/

Genes (185):
IL5, CXCL9, IL34, TNF, VWF, ICAM1, ITGAX, CD300C, FCRL5, MAGEA12, CR2, TNFRSF25, CD226, CD58, MYOM2, LAMP1, FCER1A, ERBB2, CD59, F8, CD86, PTPN11, VAV1, GAB2, CD80,
IL4, CD14, CD38, CD52, CCL3L3, IFNA1, PHF11, GYPA, CCL3L1, CD177, CD79A, MGAT4C, RTN4IP1, C8B, LAT, DDX41, FCRL2, CD8A, IFNG, FCER1G, CSF2, IL5RA, CD44, NT5C, FANCB,
SHC1, FCGR3B, CCL1, IL10, CD79B, FYN, LAT2, CD247, LILRB1, FCGR3A, GPM6B, NSL1, SCD5, RNF135, KITLG, CD300A, FCGRT, PIGG, CD276, FCAR, CD93, DDX17, CD5, CARS1, LILRB4,
SPI1, ALB, ADAM33, CD19, C4B, C3, B2M, FCRL1, ITGA2B, ZNF79, CSF3, SYK, CD63, TSPAN4, PLCG2, TFRC, TRIM21, RHCE, AKAP17A, ZFPM1, CLEC11A, CD2, FCGR1A, LY75, DPP10,
CD9, CMA1, GPR132, LAIR2, KIR2DL2, TLR7, C3W5P5, BTK, FCER2, RHD, TAAR1, CD33, IL3RA, CD4, SMU1, HCST, IL2, RBM6, MRGPRX2, IL1B, CMAHP, FCMR, FCRLA, CFP, CD40,
PIGR, APLF, ERVV-1, HLA-A, SNORD50A, FCRL3, ARG1, PTPRC, LYN, CSRNP1, CD55, INPP5D, ITGAM, RP9, FCGR2B, CCL2, SRC, HLA-DMA, TYROBP, TREM2, FCRLB, TLR9, TCF20, CEACAM8, SIGLEC1,
FCAMR, GP6, H2AC12, FCRL6, B3GAT1, CD1C, CD40LG, CDC42, LILRA6, IL3, PLCG1, CRP, GP9, FCGR2A, FUT4, CR1, NPB, FCRL4, SFTPD, MS4A2, LCP1, LCP2, ITIH4, SELPLG, NCAM1,
ENPP3, ITGB3, KLRK1, GPNMB, STAT1, NOL3, IL6, GLYR1, ITGAL, THY1
